Organism: Homo sapiens
Source: Probes & Drugs

Targets (15):
- CHRM1 (cholinergic receptor muscarinic 1): biochemical pActivity 6.65
- CHRM2 (cholinergic receptor muscarinic 2): biochemical pActivity 6.28
- GRIN1 (glutamate ionotropic receptor NMDA type subunit 1): biochemical pActivity 5.38
- GRIN2A (glutamate ionotropic receptor NMDA type subunit 2A): biochemical pActivity 5.38
- GRIN2B (glutamate ionotropic receptor NMDA type subunit 2B): biochemical pActivity 5.38
- GRIN2C (glutamate ionotropic receptor NMDA type subunit 2C): biochemical pActivity 5.38
- GRIN2D (glutamate ionotropic receptor NMDA type subunit 2D): biochemical pActivity 5.38
- GRIN3A (glutamate ionotropic receptor NMDA type subunit 3A): biochemical pActivity 5.38
- GRIN3B (glutamate ionotropic receptor NMDA type subunit 3B): biochemical pActivity 5.38
- OPRD1 (opioid receptor delta 1): biochemical pActivity 7.17
- OPRK1 (opioid receptor kappa 1): biochemical pActivity 7.17
- OPRM1 (opioid receptor mu 1): biochemical pActivity 8.49
- SIGMAR1 (sigma receptor chaperone 1): agonist; biochemical pActivity 8.51; cellular pActivity 8.1
- TMEM97 (transmembrane protein 97): biochemical pActivity 5.83
- ZNF664 (zinc finger protein 664): biochemical pActivity 8.27

Compound: [3H]pentazocine
